Disease: dyschromatosis, ichthyosis, deafness, and atopic disease
Species: Caenorhabditis elegans
Database: Alliance of Genome Resources disease annotations
Description: A syndrome characterized by generalized hyperpigmentation with hypopigmented spots, ichthyosis, sensorineural hearing loss, atopic dermatitis, asthma, and allergic rhinitis that has material basis in compound heterozygous mutation in the OSBPL2 gene on chromosome 20q13.
Identifier: DOID:0070723
Synonyms: DIDA
Parent terms: is a autosomal recessive disease; is a syndrome
Evidence codes: IEA electronic annotation

Associated genes (1):
- obr-2 (Oxysterol binding protein;Oxysterol-binding protein): implicated via orthology, IEA based on OSBPL2 (Hsa)
